ERI1
Homo sapiens, miEAA, miRTarBase mature

microRNAs (29):
hsa-miR-1277-5p hsa-miR-155-5p hsa-miR-186-5p hsa-miR-208a-3p hsa-miR-20a-3p hsa-miR-221-5p hsa-miR-30c-5p hsa-miR-3120-5p hsa-miR-3664-5p hsa-miR-371a-5p hsa-miR-371b-5p hsa-miR-372-5p hsa-miR-373-5p hsa-miR-4724-3p hsa-miR-544a hsa-miR-548ae-3p hsa-miR-548ah-3p hsa-miR-548aj-3p hsa-miR-548am-3p hsa-miR-548aq-3p hsa-miR-548j-3p hsa-miR-548p hsa-miR-548x-3p hsa-miR-616-5p hsa-miR-6507-5p
hsa-miR-6738-3p hsa-miR-6868-5p hsa-miR-6888-3p hsa-miR-8073
